Gene list: cutanea
Species: Homo sapiens
Database: Harmonizome dataset GeneRIF Biological Term Annotations
Set type: biological term
Association: gene-biological term associations from literature-supported statements describing functions of genes
Measurement: association by literature curation

Genes (10):
TFRC, HAMP, CP, GSTM1, HJV, SLC40A1, CYBRD1, CYP1A2, UROD, HFE
